Disease: Parkinson disease
Species: Homo sapiens
Database: GenCC gene-disease validity submissions
Identifier: MONDO:0005180

Genes (11):
- GBA1 (glucosylceramidase beta 1): definitive (autosomal dominant, ClinGen) PMID:15525722 PMID:15591280; definitive (autosomal dominant, Natera)
- LRRK2 (leucine rich repeat kinase 2): definitive (autosomal dominant, ClinGen) PMID:15541308 PMID:15541309
- PARK7 (Parkinsonism associated deglycase): definitive (autosomal recessive, ClinGen) PMID:12446870 PMID:14607841
- PINK1 (PTEN induced kinase 1): definitive (autosomal recessive, ClinGen) PMID:15087508 PMID:15349870
- PRKN (parkin RBR E3 ubiquitin protein ligase): definitive (autosomal recessive, ClinGen) PMID:9560156 PMID:11402119
- PTPA (protein phosphatase 2 phosphatase activator): moderate (autosomal dominant, PanelApp Australia) PMID:36073231 PMID:37448355
- RIC3 (RIC3 acetylcholine receptor chaperone): limited (autosomal dominant, Ambry Genetics)
- SNCA (synuclein alpha): definitive (autosomal dominant, Ambry Genetics); definitive (autosomal dominant, ClinGen) PMID:9197268 PMID:9600990
- TMEM230 (transmembrane protein 230): moderate (semidominant, Ambry Genetics); limited (autosomal dominant, Ambry Genetics)
- VPS35 (VPS35 retromer complex component): definitive (autosomal dominant, ClinGen) PMID:21763482 PMID:21763483
- WASL (WASP like actin nucleation promoting factor): limited (autosomal recessive, PanelApp Australia) PMID:33571872
